PD217548
Homo sapiens, Probes & Drugs

Targets (4):
- PDE4D (phosphodiesterase 4D): biochemical pActivity 4.28
- PDE4B (phosphodiesterase 4B): biochemical pActivity 4.28
- PDE4A (phosphodiesterase 4A): biochemical pActivity 4.28
- PDE4C (phosphodiesterase 4C): biochemical pActivity 4.28
